cellular response to oxygen levels
Homo sapiens, miEAA, miRPathDB GO Biological process mature

microRNAs (61):
- hsa-miR-130a-3p
- hsa-miR-181b-5p
- hsa-miR-135b-5p
- hsa-let-7f-2-3p
- hsa-miR-29c-5p
- hsa-miR-125a-5p
- hsa-miR-106a-5p
- hsa-miR-212-3p
- hsa-miR-206
- hsa-miR-96-5p
- hsa-miR-200c-3p
- hsa-miR-543
- hsa-miR-155-5p
- hsa-miR-210-3p
- hsa-miR-214-3p
- hsa-miR-378a-3p
- hsa-miR-98-5p
- hsa-miR-200b-3p
- hsa-miR-18a-5p
- hsa-miR-324-5p
- hsa-miR-126-3p
- hsa-miR-429
- hsa-miR-26a-5p
- hsa-miR-20a-5p
- hsa-miR-200a-3p
- hsa-miR-29b-3p
- hsa-miR-141-3p
- hsa-miR-186-5p
- hsa-miR-21-5p
- hsa-miR-29a-3p
- hsa-miR-494-3p
- hsa-miR-185-5p
- hsa-miR-451a
- hsa-miR-183-5p
- hsa-miR-223-3p
- hsa-miR-518c-3p
- hsa-miR-92a-3p
- hsa-miR-34a-3p
- hsa-miR-199a-5p
- hsa-miR-625-3p
- hsa-miR-22-3p
- hsa-miR-331-3p
- hsa-miR-135a-5p
- hsa-miR-196b-5p
- hsa-miR-891a-5p
- hsa-miR-33b-5p
- hsa-miR-221-3p
- hsa-miR-181a-5p
- hsa-miR-23a-3p
- hsa-miR-132-3p
- hsa-miR-9-5p
- hsa-miR-27a-3p
- hsa-miR-106b-5p
- hsa-miR-138-5p
- hsa-miR-184
- hsa-miR-29c-3p
- hsa-miR-205-5p
- hsa-miR-182-5p
- hsa-miR-146a-5p
- hsa-miR-92a-1-5p
- hsa-miR-34a-5p
